# EPHB1

Organism: Homo sapiens
Source: Harmonizome dataset Kinase Library Tyrosine Kinome Atlas
Set type: kinase
Association: substrate-kinase associations from high-thorughput and low-thoroughput phosphoproteomics data
Measurement: protein expression by mass spectrometry

EPH receptor B1. Ephrin receptors and their ligands, the ephrins, mediate numerous developmental processes, particularly in the nervous system. Based on their structures and sequence relationships, ephrins are divided into the ephrin-A (EFNA) class, which are anchored to the membrane by a glycosylphosphatidylinositol linkage, and the ephrin-B (EFNB) class, which are transmembrane proteins. The Eph family of receptors are divided into 2 groups based on the similarity of their extracellular domain sequences and their affinities for binding ephrin-A and ephrin-B ligands. Ephrin receptors make up the largest subgroup of the receptor tyrosine kinase (RTK) family. The protein encoded by this gene is a receptor for ephrin-B family members. [provided by RefSeq, Jul 2008] (NCBI Entrez Gene Database, 2047)

Genes (100):
- RABGAP1L (RAB GTPase activating protein 1 like)
- THEMIS2 (thymocyte selection associated family member 2)
- PTPRB (protein tyrosine phosphatase receptor type B)
- ZCCHC3 (zinc finger CCHC-type containing 3)
- ARRDC3 (arrestin domain containing 3)
- LSM14B (LSM family member 14B)
- MCEMP1 (mast cell expressed membrane protein 1)
- N4BP3 (NEDD4 binding protein 3)
- VPS28 (VPS28 subunit of ESCRT-I)
- DAPP1 (dual adaptor of phosphotyrosine and 3-phosphoinositides 1)
- CAPN2 (calpain 2)
- ARHGEF16 (Rho guanine nucleotide exchange factor 16)
- NAALADL2 (N-acetylated alpha-linked acidic dipeptidase like 2)
- KCNN1 (potassium calcium-activated channel subfamily N member 1)
- SYNCRIP (synaptotagmin binding cytoplasmic RNA interacting protein)
- ZNF598 (zinc finger protein 598, E3 ubiquitin ligase)
- LOC102725035 (leukocyte immunoglobulin-like receptor subfamily B member 3)
- TWF1 (twinfilin actin binding protein 1)
- GREB1 (growth regulating estrogen receptor binding 1)
- SH2D1B (SH2 domain containing 1B)
- ALOX5 (arachidonate 5-lipoxygenase)
- PRRG1 (proline rich and Gla domain 1)
- CENPE (centromere protein E)
- LST1 (leukocyte specific transcript 1)
- RABL6 (RAB, member RAS oncogene family like 6)
- IPO8 (importin 8)
- PTPRH (protein tyrosine phosphatase receptor type H)
- CD244 (CD244 molecule)
- LY6G6F (lymphocyte antigen 6 family member G6F)
- LILRB1 (leukocyte immunoglobulin like receptor B1)
- KLC3 (kinesin light chain 3)
- DPF2 (double PHD fingers 2)
- YEATS2 (YEATS domain containing 2)
- STYK1 (STY kinase 1)
- LAX1 (lymphocyte transmembrane adaptor 1)
- CNOT9 (CCR4-NOT transcription complex subunit 9)
- FHIT (fragile histidine triad diadenosine triphosphatase)
- GTF2E1 (general transcription factor IIE subunit 1)
- SNRNP200 (small nuclear ribonucleoprotein U5 subunit 200)
- FHOD1 (formin homology 2 domain containing 1)
- SRCIN1 (SRC kinase signaling inhibitor 1)
- TRIP11 (thyroid hormone receptor interactor 11)
- NAP1L1 (nucleosome assembly protein 1 like 1)
- PDCD4 (programmed cell death 4)
- CFAP97 (cilia and flagella associated protein 97)
- IKZF3 (IKAROS family zinc finger 3)
- FBXO9 (F-box protein 9)
- PPP2R5E (protein phosphatase 2 regulatory subunit B'epsilon)
- IFITM2 (interferon induced transmembrane protein 2)
- ARHGAP35 (Rho GTPase activating protein 35)
- ARAP3 (ArfGAP with RhoGAP domain, ankyrin repeat and PH domain 3)
- PTPRA (protein tyrosine phosphatase receptor type A)
- LCP2 (lymphocyte cytosolic protein 2)
- MAGED2 (MAGE family member D2)
- PPBP (pro-platelet basic protein)
- SLC12A5 (solute carrier family 12 member 5)
- GAPT (GRB2 binding adaptor protein, transmembrane)
- SIPA1L1 (signal induced proliferation associated 1 like 1)
- PSMB4 (proteasome 20S subunit beta 4)
- ASNS (asparagine synthetase (glutamine-hydrolyzing))
- ARHGEF15 (Rho guanine nucleotide exchange factor 15)
- AFG2B (AAA ATPase AFG2B)
- DYNC1LI2 (dynein cytoplasmic 1 light intermediate chain 2)
- LRBA (LPS responsive beige-like anchor protein)
- F5 (coagulation factor V)
- PTPRE (protein tyrosine phosphatase receptor type E)
- TRPV2 (transient receptor potential cation channel subfamily V member 2)
- LILRB2 (leukocyte immunoglobulin like receptor B2)
- COPB2 (coat protein complex I subunit beta 2)
- SCAF8 (SR-related CTD associated factor 8)
- SPART (spartin)
- MPIG6B (megakaryocyte and platelet inhibitory receptor G6b)
- DPH6 (diphthamine biosynthesis 6)
- SLC39A3 (solute carrier family 39 member 3)
- PSME3IP1 (proteasome activator subunit 3 interacting protein 1)
- RPL10A (ribosomal protein L10a)
- RPS10-NUDT3 (RPS10-NUDT3 readthrough)
- RPS10 (ribosomal protein S10)
- STING1 (stimulator of interferon response cGAMP interactor 1)
- TEX2 (testis expressed 2)
- HDAC6 (histone deacetylase 6)
- RPS6KB2 (ribosomal protein S6 kinase B2)
- CNBD2 (cyclic nucleotide binding domain containing 2)
- GUCY1B1 (guanylate cyclase 1 soluble subunit beta 1)
- GCHFR (GTP cyclohydrolase I feedback regulator)
- RIC1 (RIC1 partner of RAB6A GEF complex)
- HBS1L (HBS1 like translational GTPase)
- RNF2 (ring finger protein 2)
- ARHGEF40 (Rho guanine nucleotide exchange factor 40)
- KRT9 (keratin 9)
- MTO1 (mitochondrial tRNA translation optimization 1)
- FPR2 (formyl peptide receptor 2)
- CZIB (CXXC motif containing zinc binding protein)
- PLXDC2 (plexin domain containing 2)
- SHROOM1 (shroom family member 1)
- RIOK1 (RIO kinase 1)
- RPL8 (ribosomal protein L8)
- ARHGAP30 (Rho GTPase activating protein 30)
- PRRC2B (proline rich coiled-coil 2B)
- STK31 (serine/threonine kinase 31)
